hsa-miR-3124-5p
Homo sapiens, Enrichr library TargetScan microRNA 2017

Set type: predicted targets of a microRNA
Resource: http://www.targetscan.org/

Genes (132):
ABCA3, ACTN1, ACVR1B, AMBRA1, ARHGAP27, ARL4C, B4GALT1, BAD, BARX1, BLK, C1QTNF1, CANT1, CASZ1, CELF4, CHM, CHURC1, CIDEC, CLN8, COL5A1, CORO6, CPLANE2, CPLX1, CRTC1, CUTA, DCANP1,
DENND5B, DLX1, DNAH2, DNAJB12, DNAL4, EBF3, EXTL1, FAM78A, FGF17, FOXK2, FOXL2, FRAT1, GALNT13, GALNT2, GDF11, GON4L, GPR88, GPRIN1, GRAMD4, GRIK5, GSC, IER2, IFT22, ING5, IRX4,
ISLR2, ITGAX, JSRP1, KAZN, KBTBD11, KCTD16, KIAA0930, KLHL31, L2HGDH, LRATD1, LRCH1, MAEA, MAP3K3, MCF2L, MSANTD1, NAT10, NFYA, NGB, NHLH2, NKD2, NKX2-1, NKX2-3, NMT2, NRTN, NTN1,
NUAK2, OPRM1, OTP, PDE11A, PHF2, PIP5K1C, PITX1, PLCG1, PPP2R3B, RAB7A, RAPGEF2, RASGEF1A, RAX2, RELB, RHOB, RTL10, SCGB3A1, SEC14L5, SEMA6B, SEPTIN11, SIPA1L3, SIRT5, SLC25A10, SLC35E1, SLC66A2,
SLC9A9, SLITRK1, SOX18, SOX21, SPEN, SPOCK2, SPTBN4, SRGAP1, SRGAP3, ST3GAL2, STAT5B, SZT2, TCF21, TENM1, TIPE1, TMEM184B, TNNI1, TNS3, TOR4A, TRARG1, TSSK6, TTBK1, TUBB2B, TUBGCP3, TYMP,
UBXN2B, UNKL, UTP25, WDR5, XRN1, ZFTA, ZNF555
